# CEBPA 23403033 CHIPSEQ LIVER MOUSE

Organism: Mus musculus (genes given as human orthologs)
Source: ChEA3, literature ChIP-seq library
Content: genes bound by the factor in one published ChIP-seq study

Putative targets (493):
ABCC3 ABCC5 ABCF2 ABHD11 ABHD15 ABHD2 ACAD11 ACADSB ACAT2 ACOT1 ACOT4 ACP2 ACSS3 ADAM28 AGMO AGTRAP AHSG AIG1 AKAP8 AKR1D1 ALG1 ALG11 ALG9 AMPD2 ANKS4B
AP5S1 APBA3 APMAP APOB APOC3 APOH ARHGAP24 ARID4A ARID5B ARL14EP ARMC1 ARMC8 ATF3 ATG16L1 ATG3 ATG4D ATP6V1F BCL6 BECN1 BLOC1S6 BMF BMS1 BUD31 C1RL C3
C9 CALR3 CAMKMT CANX CARS1 CBX5 CCDC22 CCDC47 CCDC85B CCDC97 CCP110 CCT4 CD2BP2 CD320 CDKN1B CDNF CEBPA CENPL CEP112 CEP128 CEP152 CES4A CFH CHEK1 CILK1
CKS2 CLEC2D CLP1 CLPB CNOT8 CNOT9 CNPPD1 CNPY3 CNTROB COMMD4 COPS3 COQ10B COQ5 COQ6 COTL1 COX19 CPB2 CPN2 CPS1 CPSF4 CRYBB3 CSNK1D CSNK2B CTH CTSL
CYP51A1 DARS2 DCK DDX24 DDX56 DEDD2 DHRS7 DHRS7B DHRS9 DHX33 DHX58 DLEU2 DNAI7 DNAJB9 DNPEP DPAGT1 DPH3 DRAM1 DRC10 DTX4 DTYMK DUS1L E4F1 EDEM2 EID2B
EIF4EBP3 EIF4G1 ENKD1 ENPEP ESRRA ETF1 ETFB ETFBKMT ETFRF1 EXOC3 F2 F9 FAM161B FAM174A FANCL FBXO32 FBXO9 FEM1A FEZF1 FFAR4 FGA FGB FIP1L1 FNBP4 FOSB
FOXA2 FYRD1 FZD8 GAA GADD45B GBP7 GC GCC1 GCDH GCKR GINS1 GNL3L GOSR1 GOT1 GPANK1 GPAT3 GPD1L GPLD1 GSTA3 H2AC7 H2BC7 H2BC9 H4C14 H6PD HACD3
HAL HAUS6 HCFC1R1 HERPUD1 HJURP HMBS HMGXB3 HMOX1 HNRNPC HNRNPH1 HNRNPUL2 HOOK2 HP HPX HRG HSD17B10 HSD17B13 HSD17B7 IARS1 IBA57 ICAM1 IDS IFT172 IFT46 IFT56
IFT80 IKZF5 IL5 INCENP INMT INPP5B INSIG2 IRAK3 ISG20 ITGA1 IZUMO4 JAGN1 JMJD8 KAT7 KATNAL2 KCNK13 KLB KLHL12 KMT5A KNG1 KNL1 KRT23 KXD1 KYNU LARS1
LCN2 LCP1 LEAP2 LGR4 LMAN2 LMBRD1 LMO4 LRG1 LRRC61 LZTFL1 MAGED1 MAGEH1 MAN1B1 MAN2C1 MAP3K8 MAP9 MARS1 MAT1A MDP1 MED8 MEIS1 MGMT MIIP MIS18BP1 MMP19
MON1A MON1B MPC2 MRAP MRPL54 MST1 MTHFR MTR MXD4 NARS1 NARS2 NAT10 NAXD NDRG1 NDUFAF4 NDUFS5 NDUFS6 NEAT1 NFKBIL1 NHERF1 NISCH NLRP12 NNMT NOSTRIN NR1H3
NRG4 NRN1L NUDT21 NUP35 OAZ1 OGFOD1 OGT OPLAH ORM1 ORM2 ORMDL2 ORMDL3 OS9 OSMR OXNAD1 P2RY14 PATL1 PCBD1 PCDHGB5 PCF11 PDAP1 PDCD10 PDSS1 PEMT PER1
PHKG1 PI4K2A PIP5K1A PITPNB PKIA PLBD1 PLEKHS1 PLK3 PLPP6 PNKP PNP PNPLA8 POLR2M PPM1F PPME1 PPP1R11 PPP1R15B PPP1R3B PRCC PRKAG1 PRKX PRMT3 PROC PRPF8 PRR13
PSAT1 PSENEN PTCD1 PTDSS1 PTPRK PYCR1 PYROXD2 QTRT2 RABIF RAD21 RAD23A RANBP10 RANBP2 RANGAP1 RASAL2 RBM39 RBMX RC3H2 RHOA RHOQ RIOK2 RMDN2 RNF39 RPIA RPL10A
RPL18 RPL3 RPL41 RPS24 RPS27A RPS6KB2 RRAS RUVBL2 S100A1 S100A13 SAA1 SAA2 SAA4 SACK1A SAMD12 SAMD8 SAMHD1 SARNP SCARNA17 SCRIB SDHD SERPINC1 SERPIND1 SERPINF1 SF3B2
SLBP SLC10A1 SLC10A3 SLC12A6 SLC16A5 SLC17A5 SLC1A4 SLC23A1 SLC25A26 SLC25A45 SLC25A48 SLC26A6 SLC33A1 SLC34A2 SLC35E3 SLC51B SLCO2A1 SMAD6 SMG8 SMIM12 SMPDL3B SNHG11 SNHG5 SNORD49B SNRPD2
SNTB1 SNX14 SNX15 SPHK2 SPRY4 SPTSSB SPTY2D1 SRSF2 SRSF5 SSR3 STEAP4 STK25 STX6 SUMO1 SYNPO2 SZT2 TACC2 TACO1 TAF8 TARS1 TBP TECPR1 TENT5B TERT TFDP1
TFE3 TFPT TGM1 THEM4 THOC6 THSD1 THUMPD1 TIMM8B TLCD3B TM9SF4 TMCO4 TMCO6 TMED4 TMEM115 TMEM154 TMEM192 TMEM25 TMEM256 TMEM33 TNFAIP3 TNFAIP6 TNFRSF1A TNFSF14 TOP1 TOR1AIP1
TRAPPC1 TRIB1 TRIB3 TRIM39 TRIM56 TRMT13 TTC36 TTC9C TTI2 TTLL1 TTLL13 TUBA1C U2AF1L4 UBALD1 UGT1A1 UGT3A2 UQCC1 UQCR10 UQCRFS1 URAD USP2 USP36 USP8 UVSSA VCP
VNN3P VPS37C WDPCP WDR41 WDR62 WDR7 XDH XRCC5 XRCC6 XTBD1 YARS1 YJU2 ZBTB48 ZFC3H1 ZFP1 ZFYVE26 ZUP1 ZZEF1
